Organism: Rattus norvegicus
Source: Rat Genome Database disease ontology annotations
Evidence codes: ISO sequence orthology; ISS sequence or structural similarity

Genes annotated directly (19):
- Aldh7a1 (aldehyde dehydrogenase 7 family, member A1): ISO from ClinVar PMID:16199547
- Atp1a2 (ATPase Na+/K+ transporting subunit alpha 2): ISO PMID:12953268
- Cacna1f (calcium voltage-gated channel subunit alpha1 F): ISO from ClinVar PMID:10900517
- Csmd1 (CUB and Sushi multiple domains 1): ISO from ClinVar PMID:25741868
- Depdc5 (DEP domain containing 5, GATOR1 subcomplex subunit): ISO from ClinVar PMID:25741868
- Diaph1 (diaphanous-related formin 1): ISO from ClinVar PMID:25741868
- Gldc (glycine decarboxylase): ISO from ClinVar PMID:28492532
- Kansl1 (KAT8 regulatory NSL complex subunit 1): ISO from ClinVar PMID:25741868
- Kcnq2 (potassium voltage-gated channel subfamily Q member 2): ISO from ClinVar PMID:18625963; ISO from CTD PMID:19380078; ISS from MouseDO
- Kcnq3 (potassium voltage-gated channel subfamily Q member 3): ISO from ClinVar PMID:14534157; ISS from MouseDO
- Mocs1 (molybdenum cofactor synthesis 1): ISO from ClinVar PMID:25741868
- Nsd1 (nuclear receptor binding SET domain protein 1): ISO from ClinVar PMID:25741868
- Phgdh (phosphoglycerate dehydrogenase): ISO from ClinVar PMID:14645240
- Pnpo (pyridoxamine 5'-phosphate oxidase): ISO from ClinVar PMID:19759001
- Polg (DNA polymerase gamma, catalytic subunit): ISO from ClinVar PMID:14635118
- Pura (purine rich element binding protein A): ISO from ClinVar PMID:25741868
- Scn2a (sodium voltage-gated channel alpha subunit 2): ISO from ClinVar PMID:18414213
- Slc35a2 (solute carrier family 35 member A2): ISO from ClinVar PMID:25741868
- Stxbp1 (syntaxin binding protein 1): ISO from ClinVar PMID:21770924

Further genes annotated to more specific terms (2):
Atp1a3, Nexmif

Disease: benign neonatal seizures
A neonatal period electroclinical syndrome that is characterized by tonic-clonic seizures in newborns occurring within the first seven days of life and ceasing within the first 15 weeks of life and has material basis in autosomal dominant inheritance of voltage-gated potassium channels or a chromosomal inversion.
Identifier: DOID:14264
Synonyms: benign neonatal convulsion; benign neonatal convulsions; Benign Neonatal Epilepsies; benign neonatal epilepsy; Benign Neonatal-Infantile Epilepsies; Benign Neonatal-Infantile Epilepsy
Parent terms: is a neonatal period electroclinical syndrome; is a Infant, Newborn, Diseases
Child terms with annotated genes: Benign Familial Neonatal Seizures, 2 (2); Benign Neonatal Epilepsy, 1 (4)
